Organism: Homo sapiens
Source: CellMarker 2.0
Tissue: Ventricular zone
Condition: normal

Marker genes (9):
- HES1 (hes family bHLH transcription factor 1): experiment (PMID 34737447)
- SLC1A3 (solute carrier family 1 member 3): experiment (PMID 34737447)
- PTN (pleiotrophin): experiment (PMID 34737447)
- ASCL1 (achaete-scute family bHLH transcription factor 1): experiment (PMID 34737447)
- CLU (clusterin): experiment (PMID 34737447)
- LIX1 (limb and CNS expressed 1): experiment (PMID 34737447)
- SPARC (secreted protein acidic and cysteine rich): experiment (PMID 34737447)
- TTYH1 (tweety family member 1): experiment (PMID 34737447)
- FABP7 (fatty acid binding protein 7): experiment (PMID 34737447)

Cell type: Progenitor cell, Ventricular zone
Cell Ontology: CL:0011026
Papers: Interneuron origin and molecular diversity in the human fetal brain. Nature neuroscience 2021 (PMID 34737447)
